Organism: Homo sapiens
Source: miEAA, miRWalk GO mature

microRNAs (16):
hsa-miR-155-5p hsa-miR-320b hsa-miR-16-5p hsa-miR-196a-5p hsa-miR-125b-5p hsa-miR-335-5p hsa-miR-320a-3p hsa-miR-21-5p hsa-let-7b-5p hsa-miR-559 hsa-miR-31-5p hsa-miR-34a-5p hsa-miR-661 hsa-miR-197-3p hsa-miR-130b-5p hsa-miR-222-3p

microRNA set: GO0002162 dystroglycan binding
